Organism: Homo sapiens
Source: ChEA3 tissue library, retina
Content: genes co-expressed with the factor in samples of this tissue

Co-expressed genes (300):
BCL9 CTNND2 SSBP3 UBE2E3 DTX3 TSPYL4 TMEM254 BBS1 IFT27 RNF44 SEPTIN5 SEMA4G SATB1 PATZ1 DNALI1 MAP6 CORO2B KIF21B NDN ZNF512 PIP4K2B EXD2 IGLON5 NLGN3 GDI1
GSTA4 RTL5 EFS ARHGEF7 PLEKHA6 AMT SIX3 AUTS2 PNMA1 ZNF671 RABL2A ZNF804A TRO NYNRIN F7 JPH4 HID1 NECTIN1 SCRT2 VPS52 MAPRE3 MAGEF1 CYFIP2 MCF2L RP11-79D8.2
PIANP MARCKSL1 DENND6B PNMA3 RAB6B BMERB1 RTN1 GABBR2 PI4KAP2 ZSCAN1 MSI1 ACTR10 VANGL2 CPT1C ATAT1 TMEM178A CRMP1 ULK2 GPR173 SERP2 FAM131B LANCL2 SOBP PHC1 APBB3
FAM229B SMARCD3 MAGED2 HMGN3 DPYSL5 SDR39U1 GABBR1 ATL1 BRD3 ELAVL3 ZBED5 FAM110B CD200 WASH3P DAB2IP TAGLN3 BARHL2 SHISA7 ING4 PAIP2 TMEM35A CES5AP1 SLC41A3 RALGPS1 LRFN5
RTN3 NALF2 ALPK3 NACAD GPRASP2 NOL4L MAGEL2 DYNLL2 EVL FXYD6 SEPTIN3 SMARCB1 ASTN1 NUS1P2 USP21 CADM3 RPRD2 CELF3 INA ZNF32 SNN CELF5 PRR36 RNF146 MAGED4
ATP6V1G1 TMEM198B HSBP1 MTFR1L KLHDC2 KLC4 ZFP3 SEZ6L RP11-364B14.3 DTX4 MTSS1 CLCN6 CASTOR3P MAPT RP11-96L14.8 MAGED4B CFAP90 MRFAP1L1 PSD2 RBM4B ZNF521 RNF130 ATXN7L3B BEND5 DCLK2
RALGDS MAPK10 SUPT7L LINGO1 PLCH1 SMPD3 CIB2 TM6SF2 SLC7A10 GDAP1L1 POLDIP3 STMN4 RP5-981L23.2 PJA1 MLLT11 WBP1 ZDHHC8BP MPO LRRC75B RPS11 OLFM1 FNDC5 GDF11 NSG1 VPS26B
PTCH1 RNF38 ACTL6B MEAF6 NRG3 GNG3 INPP5F KIF3C SYT13 RBP1 SMDT1 TLE4 ZBTB5 CHST10 RAB33A RBPMS2 MYT1 SLC35E2B TSPYL3 SNCA ANGEL1 WASH2P CFDP1 KLHDC8A CCDC184
ZSWIM5 CBLB MACROH2A2 CLIP3 ZNF821 ACRBP FAM241B PRRT2 REEP1 TMEM121B GLT1D1 CRABP1 BSN CPLX2 FAM219B MT-CO3 SLC25A29 NOVA2 TMEM132D CACNA2D2 RNF5 ZNF582 PAK5 ACVR1B SBK1
COA5 PCIF1 TMEM151B TMTC4 CELSR2 PHYHIPL RP11-949J7.8 NOVA1 KCNQ2 HMG20A DGCR6 TCEAL5 B3GAT1 LLNLR-285B5.1 FGFBP3 ZNF862 ATPAF1 GDPD2 NDUFA10 CACNG4 KIF5A RND2 TRH IFT122 BTRC
CSRNP2 MVB12B NCOA5 MDC1 ISCA1 ZNF629 RTL6 ZCCHC12 CNIH2 NELL2 RBM23 ZNF362 SMIM18 DIRAS1 SYT7 ZNF423 GALT NKIRAS2 ZNF76 RIMS3 GABARAP ZNF22 EIF3L SEPTIN6 MATCAP1
RIT2 GTF2IP4 MAPRE2 CLEC18B TUBA1A CACNG5 IP6K2 MEX3A CHRNA4 TBKBP1 CERK EIF4EBP2 CUX2 EDC3 DCAF7 WDR6 ARHGAP33 DLG3 CBFA2T3 CNNM3 FYN CASC3 ADGRL1 ZNF302 CSTF2T

Transcription factor: SALL2 (spalt like transcription factor 2)
